# kinetochore organization

Organism: Caenorhabditis elegans
Source: Gene Ontology annotations
Aspect: biological process
Evidence codes: IBA biological aspect of ancestor; IMP mutant phenotype

A process that is carried out at the cellular level which results in the assembly, arrangement of constituent parts, or disassembly of the kinetochore, a multisubunit complex that is located at the centromeric region of DNA and provides an attachment point for the spindle microtubules.

Genes annotated directly (2):
- cyb-3 (G2/mitotic-specific cyclin-B3): involved in, IMP PMID:21124864
- him-10 (Kinetochore protein Nuf2 homolog): involved in, IMP PMID:11402066; IBA

Further genes annotated to more specific terms (24):
- F35H10.5 (Centromere protein X)
- ZC155.2 (Histone H2A/H2B/H3 domain-containing protein)
- hcp-1 (HoloCentric chromosome binding Protein)
- ndc-80 (Kinetochore protein ndc-80)
- nasp-2 (Tetratricopeptide SHNi-TPR domain-containing protein)
- cpar-1 (Histone H3-like centromeric protein cpar-1)
- his-71 (Histone H3.3 type 1)
- kbp-2 (Mediator of RNA polymerase II transcription subunit 21)
- mis-12 (uncharacterized protein)
- kbp-1 (KNL (kinetochore null) Binding Protein)
- rod-1 (Kinetochore-associated protein rod-1)
- bub-1 (Mitotic checkpoint serine/threonine-protein kinase bub-1)
- his-74 (Histone H3.3-like type 2)
- knl-3 (Kinetochore NuLl)
- zwl-1 (Protein zwilch homolog)
- hcp-4 (HoloCentric chromosome binding Protein)
- his-70 (Histone H3.3-like type 1)
- his-72 (Histone H3.3 type 2)
- F20D6.9 (Histone H2A/H2B/H3 domain-containing protein)
- his-69 (Putative histone H3.3-like type 3)
- hcp-3 (Histone H3-like centromeric protein hcp-3)
- nasp-1 (Protein NASP homolog 1)
- knl-1 (Outer kinetochore KNL1 complex subunit knl-1)
- npp-5 (Nuclear pore complex protein 5)

Identifier: GO:0051383
Synonyms: kinetochore organisation
Parent terms: is a chromosome organization
Child terms with annotated genes: kinetochore assembly (24)
